CLK2 (CDC like kinase 2)
Homo sapiens, KEA3, Cheng.PPI library

Content: binding partners compiled by Cheng and colleagues

Interacting proteins (10):
- CLK3 (CDC like kinase 3)
- ATR (ATR checkpoint kinase)
- FANCM (FA complementation group M)
- TOPBP1 (DNA topoisomerase II binding protein 1)
- SNRNP70 (small nuclear ribonucleoprotein U1 subunit 70)
- ATRIP (ATR interacting protein)
- UBL5 (ubiquitin like 5)
- PTPN1 (protein tyrosine phosphatase non-receptor type 1)
- SNRPN (small nuclear ribonucleoprotein polypeptide N)
- YWHAG (tyrosine 3-monooxygenase/tryptophan 5-monooxygenase activation protein gamma)
